musculoskeletal system disease
Saccharomyces cerevisiae S288C, Alliance of Genome Resources disease annotations

A disease of anatomical entity that occurs in the muscular and/or skeletal system.

Identifier: DOID:17
Synonyms: musculoskeletal disease; musculoskeletal diseases; orthopedic disorder; orthopedic disorders
Parent terms: is a disease of anatomical entity
Child terms with annotated genes: autoimmune disease of musculoskeletal system (101); musculoskeletal system cancer (103); muscular disease (218); bone disease (316); cartilage disease (64); neuromuscular disease (312); connective tissue disease (406); Jaw Diseases (46); Foot Deformities (9); Musculoskeletal Abnormalities (219); Hand Deformities (13)
Further genes annotated only to more specific terms: 723
Evidence codes: IEA electronic annotation

Associated genes (4):
- NPL6 (Npl6p): implicated via orthology, IEA based on SUZ12 (Hsa)
- ATG21 (Atg21p): implicated via orthology, IEA based on WIPI2 (Hsa)
- ATG18 (phosphoinositide binding protein ATG18): implicated via orthology, IEA based on WIPI2 (Hsa)
- NCP1 (NADPH--hemoprotein reductase): implicated via orthology, IEA based on POR (Hsa)
